# xanthine phosphoribosyltransferase activity

Organism: Escherichia coli K-12
Source: Gene Ontology annotations
Aspect: molecular function
Evidence codes: EXP inferred from experiment; IBA biological aspect of ancestor; IDA direct assay; IEA electronic annotation

Catalysis of the reaction: diphosphate + XMP = 5-phospho-alpha-D-ribose 1-diphosphate + xanthine.

Genes annotated directly (1):
- gpt (xanthine-guanine phsophoribosyltransferase): enables, EXP PMID:3886014; IDA PMID:6305942; EXP PMID:9100006; IEA; 1 more

Identifier: GO:0000310
Synonyms: xanthine-guanine phosphoribosyltransferase activity
Parent terms: is a purine phosphoribosyltransferase activity
